Lamin filament
Homo sapiens, Enrichr library Jensen COMPARTMENTS

Set type: proteins located in a subcellular compartment
Resource: http://compartments.jensenlab.org/

Genes (27):
NUP153, LEMD3, HTT, RBBP4, ANKLE1, NUMA1, LBR, BANF1, FSCN1, CIMAP2, LEMD2, PLS3, DDB2, LMNB2, ZMPSTE24, PAK2, ANKLE2, TCOF1, LMNB1, SUMO1, PSIP1, TPR, CUL4A, SREBF1, LMNA,
EMD, NONO
